Organism: Xenopus laevis
Source: Gene Ontology annotations
Aspect: biological process
Evidence codes: IEA electronic annotation

Genes annotated directly (3):
- plxna3.L (plexin A3 L homeolog): acts upstream of or within, IEA
- plxna4.L (plexin A4 L homeolog): acts upstream of or within, IEA
- plxna4.S (plexin A4 S homeolog): acts upstream of or within, IEA

GO term: branchiomotor neuron axon guidance
The process in which a branchiomotor neuron growth cone is directed to a specific target site. Branchiomotor neurons are located in the hindbrain and innervate branchial arch-derived muscles that control jaw movements, facial expression, the larynx, and the pharynx.
Identifier: GO:0021785
Synonyms: BMN axon guidance; branchial motor axon guidance; special visceral motor neuron axon guidance
Parent terms: is a motor neuron axon guidance
